GO term: TEAD-YAP complex
Species: Macaca mulatta
Database: Gene Ontology annotations
Description: A transcription factor complex that is composed of the one DNA binding protein of the TEAD family and the transcriptional coactivator YAP.
Identifier: GO:0140552
Parent terms: is a RNA polymerase II transcription regulator complex
Aspect: cellular component
Evidence codes: IEA electronic annotation

Genes annotated directly (3):
- TEAD1 (TEA domain transcription factor 1): part of, IEA
- TEAD2 (TEA domain transcription factor 2): part of, IEA
- YAP1 (Yes1 associated transcriptional regulator): part of, IEA
